# Scaphocephaly, Maxillary Retrusion, and Impaired Intellectual Development

Organism: Rattus norvegicus
Source: Rat Genome Database disease ontology annotations
Evidence codes: ISO sequence orthology

Genes annotated directly (1):
- Fgfr2 (fibroblast growth factor receptor 2): ISO from CTD; ISO from OMIM; ISO from ClinVar PMID:10067911

Identifier: DOID:9000967
Synonyms: Scaphocephaly, Maxillary Retrusion, and Mental Retardation
Parent terms: is a intellectual disability; is a craniosynostosis; is a Retrognathia
